developmental and epileptic encephalopathy 19
Xenopus laevis, Alliance of Genome Resources disease annotations

A developmental and epileptic encephalopathy characterized by onset of seizures in the first year of life and mild to moderate impaired intellectual development that has material basis in heterozygous mutation in the GABRA1 gene on chromosome 5q34.

Identifier: DOID:0080431
Synonyms: DEE19; early infantile epileptic encephalopathy 19; EIEE19
Parent terms: is a early infantile epileptic encephalopathy; is a autosomal dominant disease; is a developmental and epileptic encephalopathy
Evidence codes: IEA electronic annotation

Associated genes (2):
- gabra1.L (gamma-aminobutyric acid (GABA) A receptor, alpha 1 L homeolog): implicated via orthology, IEA based on GABRA1 (Hsa)
- gabra1.S (gamma-aminobutyric acid (GABA) A receptor, alpha 1 S homeolog): implicated via orthology, IEA based on GABRA1 (Hsa)
